Organism: Mus musculus
Source: Mouse Genome Informatics, Mammalian Phenotype annotations of single-gene genotypes

Genes whose perturbation gives this phenotype (21):
- Cachd1 (cache domain containing 1): Cachd1<tow>/Cachd1<tow> PMID:34388681; Cachd1<em1Kjn>/Cachd1<em1Kjn> PMID:34388681
- Atg4b (autophagy related 4B, cysteine peptidase): Atg4b<Gt(A029E06)Wrst>/Atg4b<Gt(A029E06)Wrst> PMID:20577052
- Hmx3 (H6 homeobox 3): Hmx3<tm1Tlu>/Hmx3<tm1Tlu> PMID:9435283; Hmx3<tm2Tlu>/Hmx3<tm2Tlu> PMID:9435283
- Kcnq1 (potassium voltage-gated channel, subfamily Q, member 1): Kcnq1<tm1Kpfe>/Kcnq1<tm1Kpfe> PMID:11226272
- Lmx1a (LIM homeobox transcription factor 1 alpha): Lmx1a<bsd>/Lmx1a<bsd> PMID:23226461; Lmx1a<mtl>/Lmx1a<mtl> PMID:23226461
- Eya1 (EYA transcriptional coactivator and phosphatase 1): Eya1<bor>/Eya1<tm1Rilm> PMID:18678597; Eya1<bor>/Eya1<bor> PMID:18678597
- Tbx10 (T-box 10): Tbx10<Dc>/Tbx10<+> PMID:5297683
- Otog (otogelin): Otog<tm1Prs>/Otog<tm1Prs> PMID:10655058
- Rest (RE1-silencing transcription factor): Rest<tm1.2Bban>/Rest<+> PMID:29961578
- Pax3 (paired box 3): Pax3<Sp>/Pax3<Sp> PMID:5912439
- Oc90 (otoconin 90): Oc90<tm1Ywl>/Oc90<tm1Ywl> PMID:17300776
- Otx1 (orthodenticle homeobox 1): Otx1<jv>/Otx1<jv>
- Fgf10 (fibroblast growth factor 10): Fgf10<tm1Wss>/Fgf10<tm1Wss> PMID:12761848
- Pax2 (paired box 2): Pax2<tm1Pgr>/Pax2<tm1Pgr> PMID:16916509
- Sig (sightless): Sig/Sig
- Atg5 (autophagy related 5): Atg5<tm1Nmz>/Atg5<tm1Nmz> PMID:20577052
- Slc26a4 (solute carrier family 26, member 4): Slc26a4<loop>/Slc26a4<loop> PMID:20442411
- Hes5 (hes family bHLH transcription factor 5): Hes5<tm1Fgu>/Hes5<tm1Fgu> PMID:11425898
- Hes1 (hes family bHLH transcription factor 1): Hes1<tm1Fgu>/Hes1<tm1Fgu> PMID:11425898
- Fgf3 (fibroblast growth factor 3): Fgf3<tm1Mrc>/Fgf3<tm1Mrc> PMID:17855431; Fgf3<tm1.1Sms>/Fgf3<tm1.1Sms> PMID:17855431
- Pou4f3 (POU domain, class 4, transcription factor 3): Pou4f3<tm1.1(HBEGF)Jsto>/Pou4f3<+> PMID:23100430

Further genes annotated to more specific terms (21):
- Atf2 (activating transcription factor 2)
- Dlx5 (distal-less homeobox 5)
- Espn (espin)
- Foxi1 (forkhead box I1)
- Gata3 (GATA binding protein 3)
- Gy (gyro deletion region)
- Hmx2 (H6 homeobox 2)
- Hoxa1 (homeobox A1)
- Kcne1 (potassium voltage-gated channel, Isk-related subfamily, member 1)
- Kcnj10 (potassium inwardly-rectifying channel, subfamily J, member 10)
- Marveld2 (MARVEL (membrane-associating) domain containing 2)
- Myo15a (myosin XVA)
- Myo6 (myosin VI)
- Ntrk2 (neurotrophic tyrosine kinase, receptor, type 2)
- Shh (sonic hedgehog signaling molecule)
- Six1 (sine oculis-related homeobox 1)
- Slc12a2 (solute carrier family 12, member 2)
- Slc25a13 (solute carrier family 25 (mitochondrial carrier, adenine nucleotide translocator), member 13)
- Sox2 (SRY (sex determining region Y)-box 2)
- Srrm4 (serine/arginine repetitive matrix 4)
- Ush1g (USH1 protein network component sans)

Phenotype: abnormal utricle morphology
any structural anomaly of the larger of the two sacs in the vestibule
Identifier: MP:0006090
Synonyms: abnormal utricular morphology
Parent terms: is a abnormal otolith organ morphology
Child terms with annotated genes: utricular degeneration (4); abnormal utricular macula morphology (17); enlarged utricle (2); small utricle (3); absent utricle (6)
